GO term: protein deglutamylation
Species: Caenorhabditis elegans
Database: Gene Ontology annotations
Description: The removal of a glutamate residue from a protein. Glutamate residues in proteins can be gene-encoded, or added as side chains during the protein modification process of polyglutamylation.
Identifier: GO:0035608
Synonyms: protein amino acid deglutamylation
Parent terms: is a peptidyl-glutamic acid modification
Aspect: biological process
Evidence codes: IMP mutant phenotype

Genes annotated directly (1):
- ccpp-6 (Cytosolic carboxypeptidase 6): involved in, IMP PMID:20519502
